# (2E)-butenoyl-CoA hydratase activity

Organism: Mus musculus
Source: Gene Ontology annotations
Aspect: molecular function
Evidence codes: IEA electronic annotation; ISO sequence orthology; ISS sequence or structural similarity

Catalysis of the reaction: 3-hydroxybutanoyl-CoA = (2E)-butenoyl-CoA + H2O. (2E)-butenoyl-CoA is also known as crotonoyl-CoA.

Genes annotated directly (2):
- Cdyl (chromodomain protein, Y chromosome-like): enables, ISS; IEA; ISO
- Echs1 (enoyl Coenzyme A hydratase, short chain, 1, mitochondrial): enables, IEA

Identifier: GO:0120092
Synonyms: crotonyl-CoA hydratase activity
Parent terms: is a 3-hydroxyacyl-CoA dehydratase activity
